Set: stc1
Organism: Homo sapiens
Source: Harmonizome dataset GeneRIF Biological Term Annotations
Set type: biological term
Association: gene-biological term associations from literature-supported statements describing functions of genes
Measurement: association by literature curation

Genes (11):
HIF1A PDGFRA PIK3CA PRKCA SP1 STC1 STC2 THRB TNF TP53 VEGFA
